# Dentin Sensitivity

Organism: Homo sapiens
Source: DisGeNET, all sources
Class: Disease or Syndrome

Score below 0.1, mostly text-mined (19):
CPP, BAG1, DMP1, EMP1, F8, GFAP, MSN, NDUFAB1, RARB, SAFB, DMTF1, RTN3, DHS, SLC27A4, CPNE7, ISYNA1, CPAT1, SMIM10L2A, SMIM10L2B

UMLS: C0011432
